GO0042572 retinol metabolic process
Mus musculus, miEAA, miRWalk GO mature

microRNAs (2):
- mmu-miR-9-5p
- mmu-let-7b-5p
